Organism: Mus musculus
Source: miEAA, GO Annotations indirect mature

microRNAs (54):
mmu-miR-10a-5p, mmu-miR-10b-5p, mmu-miR-1195, mmu-miR-149-5p, mmu-miR-15a-5p, mmu-miR-188-5p, mmu-miR-1946a, mmu-miR-19b-3p, mmu-miR-204-5p, mmu-miR-208a-5p, mmu-miR-211-5p, mmu-miR-29a-3p, mmu-miR-3069-5p, mmu-miR-3071-5p, mmu-miR-3089-5p, mmu-miR-324-3p, mmu-miR-329-3p, mmu-miR-339-5p, mmu-miR-344d-3p, mmu-miR-344e-3p, mmu-miR-344g-3p, mmu-miR-3473d, mmu-miR-34a-5p, mmu-miR-34b-5p, mmu-miR-34c-5p,
mmu-miR-362-3p, mmu-miR-369-3p, mmu-miR-374b-5p, mmu-miR-377-3p, mmu-miR-410-3p, mmu-miR-449a-5p, mmu-miR-449b, mmu-miR-449c-5p, mmu-miR-466f-3p, mmu-miR-466i-3p, mmu-miR-466m-3p, mmu-miR-466o-3p, mmu-miR-466q, mmu-miR-467f, mmu-miR-467g, mmu-miR-484, mmu-miR-5110, mmu-miR-546, mmu-miR-590-3p, mmu-miR-665-3p, mmu-miR-669c-3p, mmu-miR-674-5p, mmu-miR-690, mmu-miR-693-3p, mmu-miR-7042-3p,
mmu-miR-706, mmu-miR-7b-5p, mmu-miR-804, mmu-miR-874-3p

microRNA set: negative regulation of viral transcription (GO:0032897)
